Organism: Homo sapiens
Source: Harmonizome dataset HMDB Metabolites of Enzymes
Set type: metabolite
Association: protein-metabolite associations by manual literature curation
Measurement: association by literature curation

Genes (34):
- APOA1 (apolipoprotein A1)
- APOA4 (apolipoprotein A4)
- APOA5 (apolipoprotein A5)
- APOB (apolipoprotein B)
- APOC3 (apolipoprotein C3)
- APOE (apolipoprotein E)
- CD36 (CD36 molecule (CD36 blood group))
- CEL (carboxyl ester lipase)
- CES1 (carboxylesterase 1)
- CETP (cholesteryl ester transfer protein)
- CPT1A (carnitine palmitoyltransferase 1A)
- CPT1B (carnitine palmitoyltransferase 1B)
- CPT2 (carnitine palmitoyltransferase 2)
- DGAT1 (diacylglycerol O-acyltransferase 1)
- DGAT2 (diacylglycerol O-acyltransferase 2)
- LIPA (lipase A, lysosomal acid type)
- LIPC (lipase C, hepatic type)
- LIPE (lipase E, hormone sensitive type)
- LIPF (lipase F, gastric type)
- LIPG (lipase G, endothelial type)
- LPL (lipoprotein lipase)
- MGLL (monoglyceride lipase)
- MOGAT1 (monoacylglycerol O-acyltransferase 1)
- MOGAT2 (monoacylglycerol O-acyltransferase 2)
- MOGAT3 (monoacylglycerol O-acyltransferase 3)
- MTTP (microsomal triglyceride transfer protein)
- P4HB (prolyl 4-hydroxylase subunit beta)
- PLB1 (phospholipase B1)
- PNLIP (pancreatic lipase)
- PNLIPRP1 (pancreatic lipase related protein 1)
- PNLIPRP2 (pancreatic lipase related protein 2 (gene/pseudogene))
- PNPLA3 (patatin like domain 3, 1-acylglycerol-3-phosphate O-acyltransferase)
- PNPLA4 (patatin like domain 4, phospholipase and triacylglycerol lipase)
- SLC27A1 (solute carrier family 27 member 1)

Set: TG(20:3n6/18:0/20:3n6)
Link: http://www.hmdb.ca/metabolites/HMDB53689
